Organism: Homo sapiens
Source: ChEA3 tissue library, prostate
Content: genes co-expressed with the factor in samples of this tissue

Co-expressed genes (300):
EGR3, NR4A2, FOSB, ZNF331, ZFP36, EGR1, SLC2A3, EGR2, FOSL2, ATF3, RP11-631M6.3, NR4A1, NFKBIZ, KLF2, RASGEF1B, VMP1, IRF1, AC009060.1, SOCS3, TSC22D2, ADAMTS4, TRIB1, CRISPLD2, AOPEP, CSRNP1,
PER2, BTG2, MMP19, MIDEAS, EMP1, NDEL1, AC010240.2, SYNE1, ETF1P2, DLC1, JUNB, REV3L, PLEKHG2, PDLIM3, CFLAR, ATXN1, REL, FOS, PCSK7, SCHIP1, RP11-437B10.1, KLF6, GADD45B, HIC1, SPACA6,
GPRASP1, LRRTM2, SYTL4, FAM133B, SPATA31G1, ATXN3, ATP5PDP4, ITGA5, RORA, ACOT11, STAG3, MAML2, PIEZO2, AC073333.1, DMD, METTL21A, SMG1P7, DIP2C-AS1, NPIPB4, CARINH, SMG6, HELB, SHROOM4, BHLHE40, ADAMTSL4,
SECISBP2, HADHAP1, PALLD, RGPD8, PPP1R12B, ATXN7, DUSP1, PNRC1, RP11-9J18.1, NHSL2, RGPD5, YBX3, NFATC1, SYNPO2, AP000347.2, KLF9, AL136097.1, PHLDB1, RUFY3, SPDYA, ARID1B, TCF7, ZNF655, RPGR, WTIP,
RPL29P14, CYB5R4, AC017081.1, AC017081.3, ALPK1, GTF2IRD2, PREX2, ZNF277, ARID5A, AKNA, ANKRD36, JUND, AC008810.1, AL135745.1, ZNF274, COL4A3, STARD9, ZNF562, NFIL3, ANKLE1, KLRD1, ANKRD44, BAZ2B, MKRN5P, AHI1,
AKR1B15, TRIM38, RNF152, TSSC2, TACC1, AF111168.1, PLAGL1, SOCS2, BNC2, ABCA8, ITPKC, MPDZ, RRBP1, FILIP1L, RGPD6, ATP6V0E1P1, RPL3P6, MCL1, CNKSR3, SETBP1, ENOSF1, ZBTB20, RHOB, PAPPA, OLA1P3,
SMAD2, ZNF483, HOOK3, KLF8, RP11-358D17.1, C2CD3, FBXO32, CCDC125, RP11-274B21.1, MAGI2, ARMCX4, INO80C, COA1, ARL10, LINC02898, MAPK10, TPCN2, MYOCD, FRMD4B, EHBP1L1, FAT4, AASS, HLA-L, S1PR3, NFKBID,
APOL4, ZEB2, RP11-174O3.3, SELE, TRIM56, AC079753.4, PBX1, CACNA1C, PDE6A, PLEKHA5, RP11-315D13.1, TSPYL2, NEDD9, POLR2J3, RP11-613M10.9, FGF13, SPDYE16, CHD2, ZNF532, AC010970.2, PLA2R1, SAMD4A, SORBS1, SLC25A27, MYORG,
RP11-10O17.1, COL4A4, KYNU, RBMS3, PDE7A, LRCH3, TVP23C, CSPG4P12, TMEM14EP, TNS1, CEP68, IQCN, RBM47, FAM241A, ZNF333, RP13-36G14.3, SHPRH, RBPMS, SLMAP, WDR27, RP11-455G16.1, ABCA5, TACC2, TRANK1, UNC80,
WEE1, RP11-347C12.1, ZMAT1, C5AR1, MBD5, C4BPB, AL023806.1, PIGL, ERVW-1, SERPINB9, CHST12, PRSS48, MEIS1, FOXO1, PLEKHM1P1, DPY19L2P2, ZNF445, AMN1, GLB1L3, SMG1, AC008072.1, ZNF571, TCF4, LPP, SAMD4B,
RP11-188C12.2, CLEC2D, FAM131A, TSHZ2, ABI2, CCN1, ZNF440, CD93, ITK, FBXW4P1, INTS6, AC109486.1, ENTPD4, PEAK1, PHYKPL, CA5B, APOLD1, ITGA1, DPH1, USP36, CSRP1, STAT3, SCUBE3, RP11-731D1.1, TTLL3,
CDKL5, KIR3DX1, ARL17B, SLC22A20P, HLA-DQA1, INO80D, TET2, UBAP1L, LDLRAD4, ECHDC2, RPS16P5, ZNF841, DENND3, ZNF354B, PNISR, ADGRE2, RP11-308D16.2, TCAF2, ALG11, HSPD1P11, GPM6B, NIBAN3, AP4S1, IGF1, C12orf76

Transcription factor: NR4A3 (nuclear receptor subfamily 4 group A member 3)
